Gene set: Signaling by GSK3beta mutants
Species: Homo sapiens
Database: Harmonizome dataset Reactome Pathways 2024
Link: https://reactome.org/PathwayBrowser/#/R-HSA-5339716
Set type: pathway
Association: protein-pathway associations from curated pathways
Measurement: association by literature curation

Genes (15):
- APC (APC regulator of Wnt signaling pathway)
- AXIN1 (axin 1)
- PPP2R5A (protein phosphatase 2 regulatory subunit B'alpha)
- GSK3B (glycogen synthase kinase 3 beta)
- PPP2R5B (protein phosphatase 2 regulatory subunit B'beta)
- PPP2R5C (protein phosphatase 2 regulatory subunit B'gamma)
- PPP2R5E (protein phosphatase 2 regulatory subunit B'epsilon)
- PPP2R1B (protein phosphatase 2 scaffold subunit Abeta)
- PPP2CB (protein phosphatase 2 catalytic subunit beta)
- PPP2R1A (protein phosphatase 2 scaffold subunit Aalpha)
- CSNK1A1 (casein kinase 1 alpha 1)
- CTNNB1 (catenin beta 1)
- PPP2CA (protein phosphatase 2 catalytic subunit alpha)
- AMER1 (APC membrane recruitment protein 1)
- PPP2R5D (protein phosphatase 2 regulatory subunit B'delta)
